mitochondrial envelope
Schizosaccharomyces pombe, Gene Ontology annotations

The double lipid bilayer enclosing the mitochondrion and separating its contents from the cell cytoplasm; includes the intermembrane space.

Identifier: GO:0005740
Parent terms: is a organelle envelope; part of mitochondrion
Child terms with annotated genes: mitochondrial permeability transition pore complex (1); mitochondrial intermembrane space (37); mitochondrial membrane (284)
Aspect: cellular component
Further genes annotated only to more specific terms: 302
Evidence codes: IBA biological aspect of ancestor; IEA electronic annotation

Genes annotated directly (2):
- fol1 (dihydropteroate synthase): is active in, IBA
- pet127 (RNA metabolism pathway protein Pet127): is active in, IBA

Genes annotated directly: located in, IEA (4):
- cox4 (cytochrome c oxidase subunit IV)
- mrs2 (magnesium ion transporter Mrs2)
- tim18 (TIM22 inner membrane protein import complex and succinate dehydrogenase (SDH) anchor subunit Tim18)
- tim8 (TIM22 inner membrane protein import complex subunit Tim8)
